# Natural Killer Cell Bone Marrow Mouse

Organism: Mus musculus
Source: Enrichr library CellMarker 2024
Set type: marker genes of a cell type
Resource: http://bio-bigdata.hrbmu.edu.cn/CellMarker/

Genes (13):
- Ccl5 (C-C motif chemokine ligand 5)
- Cebpa (CCAAT/enhancer binding protein alpha)
- Etv6 (ets variant 6)
- Foxp1 (forkhead box P1)
- Klrb1 (killer cell lectin-like receptor subfamily B member 1)
- Klrd1 (killer cell lectin-like receptor, subfamily D, member 1)
- Mpo (myeloperoxidase)
- Ncam1 (neural cell adhesion molecule 1)
- Ncr1 (natural cytotoxicity triggering receptor 1)
- Ptger2 (prostaglandin E receptor 2 (subtype EP2))
- Ptger4 (prostaglandin E receptor 4 (subtype EP4))
- Stat3 (signal transducer and activator of transcription 3)
- Xcl1 (chemokine (C motif) ligand 1)
